# membrane repolarization during SA node cell action potential

Organism: Mus musculus
Source: Gene Ontology annotations
Aspect: biological process
Evidence codes: IEA electronic annotation; ISO sequence orthology

The process in which an SA node cardiac muscle cell membrane potential changes in the direction from the positive membrane potential at the peak of the action potential towards the negative resting potential.

Genes annotated directly (1):
- Kcna5 (potassium voltage-gated channel, shaker-related subfamily, member 5): involved in, IEA; ISO

Identifier: GO:0086052
Synonyms: membrane repolarization involved in regulation of SA node cardiac muscle cell action potential; membrane repolarization involved in regulation of SAN cardiac muscle cell action potential; membrane repolarization involved in regulation of sinoatrial node cardiac muscle cell action potential
Parent terms: is a membrane repolarization during cardiac muscle cell action potential; part of SA node cell action potential
